Organism: Dictyostelium discoideum
Source: Gene Ontology annotations
Aspect: cellular component
Evidence codes: IBA biological aspect of ancestor

Genes annotated directly (2):
- tmem50 (TMEM50 family protein): part of, IBA
- vps55 (vacuolar protein sorting 55 family protein): part of, IBA

GO term: Vps55/Vps68 complex
A membrane-associated protein complex that is required for a late stage of endosomal transport. In budding yeast, this complex consists of Vps55p and Vps68p proteins.
Identifier: GO:0034424
Parent terms: is a membrane protein complex; part of endosome membrane
